Organism: Homo sapiens
Source: miEAA, miRPathDB GO Biological process mature

microRNAs (4):
- hsa-miR-133a-3p
- hsa-miR-133b
- hsa-miR-146a-5p
- hsa-miR-574-3p

microRNA set: positive regulation of superoxide anion generation
